embryo development ending in birth or egg hatching
Gallus gallus, Gene Ontology annotations

The process whose specific outcome is the progression of an embryo over time, from zygote formation until the end of the embryonic life stage. The end of the embryonic life stage is organism-specific and may be somewhat arbitrary; for mammals it is usually considered to be birth, for insects the hatching of the first instar larva from the eggshell.

Identifier: GO:0009792
Parent terms: is a embryo development; is a animal gross anatomical part developmental process
Child terms with annotated genes: chordate embryonic development (112); fetal process involved in parturition (1)
Aspect: biological process
Evidence codes: IBA biological aspect of ancestor; IDA direct assay; IEA electronic annotation; IEP expression pattern; IMP mutant phenotype; TAS traceable author statement

Genes annotated directly (12):
- NPPA (natriuretic peptide A): involved in, IEP PMID:12508222
- MAPK9 (mitogen-activated protein kinase 9): involved in, IDA PMID:9177299
- TGFB2 (transforming growth factor beta 2): involved in, IEP PMID:16870219
- P29616: involved in, IEP PMID:12508222
- MSTN (myostatin): involved in, IEP PMID:16870219
- PCK2 (phosphoenolpyruvate carboxykinase 2, mitochondrial): involved in, IMP PMID:14653465; IEP PMID:8399801; IEA
- EXFABP (extracellular fatty acid-binding protein): involved in, TAS PMID:12479589
- OVAL (ovalbumin (SERPINB14)): involved in, TAS PMID:1942038
- A0A8V0Z636: involved in, IBA
- PAX1 (paired box 1): involved in, IBA
- HSPA8 (heat shock protein family A (Hsp70) member 8): involved in, IEP PMID:9707581
- PCK1 (phosphoenolpyruvate carboxykinase 1): involved in, IMP PMID:14653465; IEP PMID:8399801; IEA

Genes annotated directly: involved in, IEA (4):
AKIRIN2, UBR3, SCEL, STOX2

Further genes annotated to more specific terms (112):
DLX5, BMPR2, NOG, SIX5, SHH, BMPR1A, CDH2, HAND2, MTHFD1L, CTNNB1, RIPPLY3, CTDSPL2, TBXT, PRICKLE1, COBL, GRHL2, A0A8V0XX09, BMP5, TWIST1, DEAF1, LRP2, CDH7, HOXB9, HES1, HOXA11,
HOXA3, BMP4, WDR60, ISL1, FGFR2, GATA3, FOXB1, PDGFRA, TCAP, TAF10, OXTR, HOXC9, SULF2, A0A8V0XTP1, SOX9, PDCD6, SOX11, TBX18, HOXB4, PEF1, RALA, FN1, ALX1, CHRD, DLX2,
ZIC3, ARL13B, NIPBL, RIPPLY2, SULF1, NOLC1, LHX1, SEMA3C, AMBRA1, LRP6, DACT1, GSC, IRX5, CHD7, NKX3-1, PROX1, WNT11, DLX6, PKD1, PPP2R3A, GRHL3, ATP6AP2, EPHA4, COL1A1, PLXNB2,
SCRIB, DLL1, PTN, DVL1, HOXD4, DSP, PHACTR4, HOXD3, HOXD11, PCSK5, HOXC11, MTHFD1, TBX2, LOC107049953, VASP, MESP1, HOXD9, FOXD3, PTCH1, BMP7, DSCAML1, HOXA4, PLXNA2, CRB2, TRIM71,
ATVR1, HOXA1, NIPBLZ, MESP2, ALDH1A2, HOXB3, HOXA9, KDM2B, TRAF6, OSR1, WNT9A, KBTBD8
